# DYRK2 (dual specificity tyrosine phosphorylation regulated kinase 2)

Organism: Homo sapiens
Source: KEA3, The Kinase Library library
Content: substrates predicted from peptide-array kinase motifs

Predicted substrates (645):
TIGD5, ELF1, TSC22D4, CBX6, SPOP, SNW1, MLLT6, MAST3, AQP5, SCX, SMC4, SUDS3, SIK1, ANAPC1, PLEKHA5, FHDC1, SPEG, CADPS2, PER1, RPS6KA4, RRP7A, HDAC9, SOX18, RASIP1, ARID5B,
CXCL16, BTBD10, ZFP36, TP53BP2, PITPNM1, HERC2, ANKRD34A, RNASEH2A, MAP7D1, DYRK2, CASS4, APBA1, SEC24B, USP30, CNOT12, CBARP, KHNYN, ASAP3, FLCN, PLEKHO2, TTN, KDF1, PIK3AP1, SMARCC1, UBA6,
PBRM1, DLG2, PPP6R2, TRIM2, PPFIBP2, BICD2, SELENON, PHLPP1, PHLDB1, VCY, REV3L, NCKAP5L, DCAF10, ZXDB, IRF2BP2, ARID1A, AUTS2, SZT2, EXPH5, BAHCC1, MICALL2, KIF19, PRKAG2, LMOD2, ITPKB,
HOXD9, VIRMA, CDCA5, KIAA1217, CEP170B, MNAT1, REM2, USP20, CREB3L2, NOS3, KMT2C, ZC3H13, MYO16, PAN3, SHANK2, SPECC1L, ROBO1, TRIM36, PHRF1, DOT1L, MAP7D3, BLNK, KIF1A, USP36, ZFP91,
MBD3L3, HABP4, PPM1J, PABIR1, ZSCAN29, AHDC1, UBR5, ZNF318, ARHGAP35, TJP2, POLR2B, MKI67, UBAP2L, CRACD, DNAAF2, ASCL2, IFIH1, PPP2R3A, COL17A1, CLIP1, ICE1, SYT17, NHSL3, PPP1R1C, HDAC4,
RELB, PRR36, PPP1R1A, IRAK1, TRIP10, TMEM201, SOBP, TGIF1, TMIGD2, CWC22, MAP3K3, TAF9, MAP7, ZC3H12A, WIPF1, YRDC, UNC13B, HSF1, MBD3L2B, DRD4, RBM8A, ACVR2A, PRRT3, TNK2, HNRNPUL1,
RIMS2, OBSCN, INPP5E, KANSL3, SHKBP1, KMT2B, MAP3K21, COL4A2, CDC42EP4, SIPA1L2, MIER1, CIC, INO80C, RADIL, PRRC2A, SEPTIN9, THRAP3, ZRSR2, AMPH, MED12L, GCC1, KLF3, NSMCE4A, PRP4K, TSTD2,
SCAF1, GPSM3, MYRF, SCRIB, LARP1, CDK13, LSM11, CPEB4, ICE2, PALLD, FGD2, SEMA4C, SHROOM3, ARHGAP23, VPS35, MZF1, RECQL4, TANC1, MTCL2, SNX11, CCDC86, CCDC61, RNPS1, ARHGEF18, OCIAD1,
HIVEP2, NLGN2, SF1, RIF1, MBD3L2, SUPT6H, CEP350, PLEKHA4, SNRNP70, SNAI1, TEP1, CBL, CCAR2, HIRIP3, MAP1A, SCAP, ENOX1, TNRC18, BPTF, TMC8, CAMSAP2, BCL3, OTUD5, CADPS, PNISR,
UBAC1, LTBP4, SEMA3F, ZNF574, EZHIP, RBM20, DTX3L, TANC2, LRBA, NHSL1, FAAP100, PAGR1, FILIP1L, RNPC3, NFATC4, GAS2L1, IFT88, CCDC74A, SYNPO2, SIRT6, PRRT4, GATAD2A, FILIP1, MSL3, PCDH17,
TAF3, DESI1, CRYBG1, BRPF3, BDP1, YTHDC1, TBX18, CEP89, SIPA1L3, PALD1, NISCH, SMAD9, ZNF408, EIF4ENIF1, PPP1R18, NFATC3, ITPKA, SHANK1, MBD6, SND1, LIN37, WDR4, SYNM, TNS2, KDM4B,
ARHGAP9, SARAF, RAD54L2, PPIL6, DGKZ, RBM15, SLX4, RABGAP1L, ZNF219, PPP1R10, IFNAR2, ADD1, ABLIM3, ZC3H18, NKD1, RFTN1, ANK1, HJURP, ZMYM2, TRIP6, ELK3, ASPSCR1, MAP3K11, ZNF628, SNPH,
IRF2BP1, RERE, SYT13, RALY, RSPH3, SGIP1, SHANK3, IL32, CCSAP, BAP1, CCDC74B, NCF2, EPC1, GMIP, ATN1, SAAL1, ESYT3, LRRC1, KBTBD11, TXNRD3, TTC7A, POLM, BICRA, KLF11, MCM4,
ASH1L, MAGIX, MEF2A, ARHGEF11, CHD8, MTSS2, DNMBP, WEE1, CRYBG3, GFPT1, SRSF2, LCP2, TJAP1, SH3KBP1, AXIN1, TBX21, DNM3, PPP1R1B, GPRIN1, SIPA1, SLCO4A1, MNX1, VGF, RNF31, MLXIPL,
SACK1E, LILRB3, AMT, EPS8L3, CAMSAP3, RBM15B, PLK4, VCY1B, BCLAF1, ZNF638, PCNX3, ABLIM1, SEPTIN5, MAP3K1, MYPN, TBC1D10B, SRRM2, ARID1B, TASOR2, CLINT1, MOCS3, RBM17, ANKRD17, PRR12, TOMM70,
ZNF142, FIP1L1, RIMBP2, MINDY4, CENPI, TMEM131, FAM110A, INO80B, MON1A, KANK3, MYBPC2, FHOD1, CCDC9, PIP4P1, TNRC6B, CDKL5, PCDH1, ARL6IP6, EXO1, ATG2B, GFI1, FAM117B, RBM10, GFPT2, SHB,
TROAP, NOCT, TAOK2, PROB1, KIF24, PDLIM2, UBR4, FANCE, KIF1C, ANAPC2, USP11, NR1D1, ZXDA, BAIAP2L2, TRRAP, CNTLN, RBBP8, REPIN1, PHLDB2, ZNF212, TRIM3, FKBP15, SRCAP, RPUSD1, MSANTD2,
E2F4, CDK12, DGKQ, COASY, COL14A1, SYNJ1, CENPA, SLBP, NFATC1, CDC23, METTL14, HNRNPU, USB1, FAM178B, MED12, MED9, ARHGEF40, CEP78, PATL1, REXO1, EMSY, SETD5, RLF, FBRSL1, NIBAN3,
MAST2, CYS1, DUSP28, TRIM28, BAZ1A, TPRN, EIF4EBP2, SH2B2, IQCE, DAB2IP, CLK3, MAP2K1, PKN3, IRAK3, IRF2BPL, BCAS3, EOMES, SYNPO, TMEM259, ZNF497, ZFHX3, NIBAN2, XIRP2, SRRM1, CASKIN1,
SCARF2, CC2D1A, KATNA1, ZNF777, CROCC, MORC2, USP8, MAST4, PML, RECQL5, DISP2, MTMR4, SET, ARHGAP45, RBM12B, AFF2, SOX5, SYN1, LHX2, UNG, HNRNPUL2, TRA2B, MAP1S, SMARCC2, DLG4,
CCDC66, MTX1, GRM5, WIZ, LCA5, DDX49, TLK1, SPINDOC, FOXL2, PPP1R13L, SSH2, TBC1D17, FAT4, TENM4, BTBD7, FAM53C, EPB41L1, ZDHHC5, CCNF, RTCB, NKX2-5, TBKBP1, BCL7C, CCNO, RGS3,
SHROOM2, PPP1R35, PLEKHG2, TTC9, PLEKHG5, ZFPM1, DCLK2, ARHGEF37, AHNAK, DCHS1, SLC38A12, DERPC, PKD2, NAPRT, ZNF513, GIGYF1, TBX2, GIGYF2, SPEN, HELZ, MYT1, HEYL, SYNE1, RSRC2, DNM1,
MSL1, BHLHE40, KCTD2, ADRB1, GATAD2B, MTCL1, PLEKHN1, KIF26A, MISP3, NOTO, TGM2, GLI2, NAIP, KIF1B, SACK1H, AKT1S1, MPLKIP, MAP2, C2CD3, DBN1, THAP7, TLE2, PALM3, SETD1A, BAIAP3,
HIC1, WDR7, KAT5, MYCBP2, PAK4, TNRC6A, NCOR2, SEMA6B, ELF4, TRIM11, MICAL3, CARHSP1, AKAP17A, BAG3, TRAPPC12, CREBZF, PRDM1, SAC3D1, PCM1, BRF2, GATA6, HR, SON, GNAS, WAC,
MAP7D2, CTAG2, ZC3H3, CHERP, CENPT, SPTBN1, BRSK1, ULK1, GTF2I, BAHD1, INPPL1, APC, FHIP1B, RASL11A, FOSL2, CARD14, MAST1, RIPOR1, ENOX2, CRACDL, WASF1, HDAC5, NFATC2, ARHGEF1, VPS13D,
PKP4, ZZZ3, FBRS, SCAF11, TRPC6, ATF2, SYNPO2L, TBC1D9, EMD, BCL2L12, TRA2A, MYLK2, TAL1, GRAMD1B, SAP130, DCP1A, CHST14, PTDSS2, FBXO46, CDC42EP1
